Organism: Homo sapiens
Source: miEAA, GO Annotations indirect mature

microRNAs (140):
- hsa-let-7a-5p
- hsa-let-7b-5p
- hsa-let-7c-5p
- hsa-let-7d-5p
- hsa-let-7e-5p
- hsa-let-7f-5p
- hsa-let-7g-5p
- hsa-let-7i-5p
- hsa-miR-1-3p
- hsa-miR-122-5p
- hsa-miR-1273h-5p
- hsa-miR-1275
- hsa-miR-1296-3p
- hsa-miR-1307-3p
- hsa-miR-1343-5p
- hsa-miR-135a-5p
- hsa-miR-135b-5p
- hsa-miR-149-3p
- hsa-miR-155-5p
- hsa-miR-181a-5p
- hsa-miR-181b-5p
- hsa-miR-181c-5p
- hsa-miR-181d-3p
- hsa-miR-181d-5p
- hsa-miR-187-5p
- hsa-miR-1908-5p
- hsa-miR-192-5p
- hsa-miR-202-3p
- hsa-miR-203b-3p
- hsa-miR-212-5p
- hsa-miR-215-5p
- hsa-miR-216a-5p
- hsa-miR-216b-5p
- hsa-miR-221-3p
- hsa-miR-222-3p
- hsa-miR-24-3p
- hsa-miR-26b-5p
- hsa-miR-30b-3p
- hsa-miR-30c-1-3p
- hsa-miR-30c-2-3p
- hsa-miR-3122
- hsa-miR-3124-3p
- hsa-miR-3144-5p
- hsa-miR-3150a-3p
- hsa-miR-3175
- hsa-miR-3189-3p
- hsa-miR-326
- hsa-miR-330-3p
- hsa-miR-330-5p
- hsa-miR-335-5p
- hsa-miR-3616-3p
- hsa-miR-3689a-3p
- hsa-miR-3689b-3p
- hsa-miR-3689c
- hsa-miR-3689d
- hsa-miR-371a-5p
- hsa-miR-371b-5p
- hsa-miR-372-5p
- hsa-miR-373-5p
- hsa-miR-3913-5p
- hsa-miR-3929
- hsa-miR-3960
- hsa-miR-4284
- hsa-miR-4300
- hsa-miR-4311
- hsa-miR-4458
- hsa-miR-4467
- hsa-miR-4478
- hsa-miR-4481
- hsa-miR-4500
- hsa-miR-450a-1-3p
- hsa-miR-4525
- hsa-miR-4655-5p
- hsa-miR-4665-5p
- hsa-miR-4667-5p
- hsa-miR-4680-5p
- hsa-miR-4693-3p
- hsa-miR-4698
- hsa-miR-4700-5p
- hsa-miR-4706
- hsa-miR-4722-5p
- hsa-miR-4723-5p
- hsa-miR-4728-5p
- hsa-miR-4730
- hsa-miR-4745-5p
- hsa-miR-4749-5p
- hsa-miR-4768-3p
- hsa-miR-485-5p
- hsa-miR-491-5p
- hsa-miR-5008-5p
- hsa-miR-5010-5p
- hsa-miR-514a-5p
- hsa-miR-543
- hsa-miR-548v
- hsa-miR-5591-5p
- hsa-miR-5698
- hsa-miR-616-5p
- hsa-miR-6165
- hsa-miR-625-5p
- hsa-miR-637
- hsa-miR-6513-5p
- hsa-miR-663a
- hsa-miR-665
- hsa-miR-6726-5p
- hsa-miR-6736-3p
- hsa-miR-6763-5p
- hsa-miR-6770-3p
- hsa-miR-6777-5p
- hsa-miR-6779-5p
- hsa-miR-6780a-5p
- hsa-miR-6784-5p
- hsa-miR-6785-5p
- hsa-miR-6787-3p
- hsa-miR-6787-5p
- hsa-miR-6788-5p
- hsa-miR-6799-5p
- hsa-miR-6825-5p
- hsa-miR-6851-3p
- hsa-miR-6851-5p
- hsa-miR-6870-5p
- hsa-miR-6883-5p
- hsa-miR-6884-5p
- hsa-miR-6888-5p
- hsa-miR-6889-5p
- hsa-miR-7106-5p
- hsa-miR-7111-5p
- hsa-miR-7155-5p
- hsa-miR-7158-3p
- hsa-miR-7160-3p
- hsa-miR-7160-5p
- hsa-miR-7162-3p
- hsa-miR-8063
- hsa-miR-8072
- hsa-miR-8089
- hsa-miR-887-5p
- hsa-miR-890
- hsa-miR-9-5p
- hsa-miR-920
- hsa-miR-939-5p
- hsa-miR-98-5p

microRNA set: thiamine transmembrane transporter activity (GO:0015234)
